regulation of centrosome cycle
Bos taurus, Gene Ontology annotations

Any process that modulates the frequency, rate or extent of the centrosome cycle, the processes of centrosome duplication and separation.

Identifier: GO:0046605
Parent terms: is a regulation of cell cycle process; is a regulation of microtubule-based process; is a regulation of cellular component organization
Regulates: regulates centrosome cycle
Child terms with annotated genes: regulation of centrosome duplication (34); negative regulation of centrosome cycle (6)
Aspect: biological process
Evidence codes: IBA biological aspect of ancestor; IEA electronic annotation

Genes annotated directly (2):
- SAXO6 (stabilizer of axonemal microtubules 6): involved in, IBA
- ATF5 (activating transcription factor 5): involved in, IEA

Further genes annotated to more specific terms (33):
- ALMS1 (ALMS1 centrosome and basal body associated protein)
- C26H10orf90 (chromosome 26 C10orf90 homolog)
- CCDC15 (coiled-coil domain containing 15)
- CCNF (cyclin F)
- CENATAC (centrosomal AT-AC splicing factor)
- CEP120 (centrosomal protein 120)
- CEP131 (centrosomal protein 131)
- CEP295 (centrosomal protein 295)
- CEP76 (centrosomal protein 76)
- CHMP1B (charged multivesicular body protein 1B)
- CHMP3 (charged multivesicular body protein 3)
- CHMP4C (charged multivesicular body protein 4C)
- CHMP5 (charged multivesicular body protein 5)
- CHORDC1 (cysteine and histidine rich domain containing 1)
- E1BCL3
- GEN1 (GEN1 Holliday junction 5' flap endonuclease)
- KAT2A (lysine acetyltransferase 2A)
- KAT2B (lysine acetyltransferase 2B)
- NAT10 (N-acetyltransferase 10)
- NPM1 (nucleophosmin 1)
- NUP62 (nucleoporin 62)
- PKHD1 (PKHD1 ciliary IPT domain containing fibrocystin/polyductin)
- PLK4 (polo like kinase 4)
- POC1B (POC1 centriolar protein B)
- PPP1R35 (protein phosphatase 1 regulatory subunit 35)
- RBM14 (RNA binding motif protein 14)
- ROCK2 (Rho associated coiled-coil containing protein kinase 2)
- SASS6 (SAS-6 centriolar assembly protein)
- SIRT1 (sirtuin 1)
- SPICE1 (spindle and centriole associated protein 1)
- STIL (STIL centriolar assembly protein)
- VPS4B (vacuolar protein sorting 4 homolog B)
- XRCC3 (X-ray repair cross complementing 3)
